Oligodendroglioma
Homo sapiens, miEAA, HMDD precursor

microRNAs (3):
hsa-mir-137 hsa-mir-379 hsa-mir-656
